THIAZIDE-INDUCED ADVERSE METABOLIC EFFECTS IN HYPERTENSIVE PATIENTS
Homo sapiens, Enrichr library GWAS Catalog 2025

Set type: genes mapped to variants associated with a trait
Resource: https://www.ebi.ac.uk/gwas

Genes (52):
JADE1, ANGPTL6, ARRB1, HTR2B, GOLIM4, CDC14C, NIPAL2, STOX2, LOX, MEF2C, ZBTB18, OLIG3, PPARGC1A, IGF1, CD44, ADAM12, CHRM3, GRIN2A, ZDHHC20, SLC35F1, DAB2IP, GCLM, NMUR1, ASAH2, TNRC6C,
ZNF626, COX4I1, ERLIN1, SLC39A11, PIEZO2, JAZF1, CYP19A1, BCAT1, MYO10, PPP1R12A, AGBL1, PHLDB1, AGO2, BCKDHB, ADGRG6, GDF3, UBL5, WDR37, IQGAP2, GRIN3A, PCDH15, MGAT1, CYP7B1, CA10, NUDT12,
FBXO8, EYA2
